# Height

Organism: Homo sapiens
Source: Harmonizome dataset GWAS Catalog SNP-Phenotype Associations
Set type: phenotype
Association: gene-phenotype associations by manual GWAS curation
Measurement: genetic association by data aggregation from genome-wide association and other genetic association studies

The distance from the sole to the crown of the head with body standing on a flat surface and fully extended. (Experimental Factor Ontology, EFO_0004339)

Genes (198):
ZBTB38, HMGA2, GDF5, CDK6, ADAMTSL3, EFEMP1, SOCS2, GNA12, TSEN15, CABLES1, MFAP2, MICA, ACAN, JAZF1, DYM, BMP6, DNM3, MTMR11, LCORL, ZNF341, L3MBTL3, ATAD5, IGF1R, ADGRG6, ZFAS1,
GHSR, SLCO1C1, ESR1, PTCH1, UQCC1, FUBP3, H2AC9P, CCDC91, IPPK, ACBD4, DOT1L, PCSK5, FNDC3B, NFIC, DMAC2, DNAJC27, SLIT3, MIR3936HG, PML, PROCR, SBNO1, ETV6, PXMP4, ZFAT, DIRC3,
IGF2BP3, QSOX2, LTBP2, CENPO, STAT2, CIAO3, EIF2AK3, COLGALT2, KCNQ1, ID4, CPN1, SERPINH1, ADAMTS17, RYBP, MYO1F, TASOR, ILRUN, FGFR4, INSR, SLC38A9, RFT1, ZNF367, TGFB2, PTPRJ, LOXL1,
IGFBP4, ARSL, EPB41L1, EFR3B, ANKS1A, PPARD, HHIP, SLBP, FLI1, TET2, SUPT3H, DIPK1A, TRIP11, LTBP1, ZNF638, KCNJ16, SYN3, H6PD, PIP4K2B, DOCK3, CYP19A1, ZMIZ1, NPR3, PAPPA, CAMKMT,
PLAG1, RHOD, DLEU2, PAPPA2, DTL, SUCLG2, TULP4, GFPT2, ADAP2, PSMC3, RSRC1, LOC101929155, SCMH1, CS, BCKDHB, DIS3L2, PCCB, ZNF678, NUCB2, MAML2, RAD51B, CD79B, SEPTIN2, ANTXR1, LIN28B,
ZBTB7C, PRKCZ, LINC00471, KCNJ12, DCBLD1, ZNF462, CCDC88A, NHEJ1, OR4A5, PRKCA, PDE11A, CTU2, ITPR3, FER, TNXB, LIN28A, MYO9B, MYO9A, ZNF652, WWC2, IGF1, PPP2R2A, ADGRD1, SH3GL3, CATSPER4,
CEP63, LOC102723785, TMED10, VTA1, TTLL5, COL27A1, POU5F1, ATP13A2, TNRC6B, ZNF142, PASK, PIGF, DYNC2I1, NUP153, DCLK1, MAP3K3, LOC100288864, SULF1, ADAMTS10, PLEKHA1, ANKFN1, CEP250, ZNF510, TNS1, CYP20A1,
FSTL5, FREM1, PDE3A, DLG2, HOMER1, TMEM132C, FBN2, MRTFA, PPIL6, MAGI2, FASTKD2, ATF7, RAB40C, ANKRD60, EXT1, BCR, CDH13, ENPP2, LOC102724566, DGKH, PITX1-AS1, PEAK3, CENPW

Link: https://www.ebi.ac.uk/gwas/search?query=Height
